# GO0048859 formation of anatomical boundary

Organism: Homo sapiens
Source: miEAA, miRWalk GO mature

microRNAs (21):
- hsa-miR-122-5p
- hsa-miR-130a-3p
- hsa-miR-130b-3p
- hsa-miR-146a-5p
- hsa-miR-155-5p
- hsa-miR-17-5p
- hsa-miR-182-5p
- hsa-miR-186-5p
- hsa-miR-18a-5p
- hsa-miR-199a-5p
- hsa-miR-19a-3p
- hsa-miR-19b-3p
- hsa-miR-20a-5p
- hsa-miR-224-5p
- hsa-miR-26a-5p
- hsa-miR-301a-3p
- hsa-miR-335-5p
- hsa-miR-454-3p
- hsa-miR-483-3p
- hsa-miR-92a-3p
- hsa-miR-93-5p
